Organism: Homo sapiens
Source: DSigDB
Evidence: text mining of abstracts

Genes named with it (6):
- ADRA1A (adrenoceptor alpha 1A): PMID 21748331, 20652804, 20417252, 20505082, 20159950, 20219525
- BBS9 (Bardet-Biedl syndrome 9): PMID 23857143, 22689921, 22833647, 20458918, 22749457
- DDR2 (discoidin domain receptor tyrosine kinase 2): PMID 20581724, 22490256, 23251862, 19942638, 21565448, 21708059
- NONO (non-POU domain containing octamer binding): PMID 22237311, 20376002, 24627301, 21150905, 23552372, 23722242
- SLC25A20 (solute carrier family 25 member 20): PMID 24978150, 23109109, 21825022, 21264261, 19941877
- SLC6A3 (solute carrier family 6 member 3): PMID 22351636, 22666188, 21748331, 22215924, 23296183, 20466749

Compound: zolpidem
